microRNA set: Synthesis of IP3 and IP4 in the cytosol
Species: Homo sapiens
Database: miEAA, miRPathDB Reactome mature

microRNAs (3):
hsa-miR-429, hsa-miR-301a-5p, hsa-miR-155-3p
